Crizotinib
Homo sapiens, DSigDB

Evidence: approved drug, PubChem bioassay activity

Targets (147):
- IGF1R (insulin like growth factor 1 receptor): Kd 0.78 uM
- MINK1 (misshapen like kinase 1): Kd 4.4 uM
- STK10 (serine/threonine kinase 10): Kd 0.044 uM
- EPHA7 (EPH receptor A7): Kd 0.47 uM
- NPM1 (nucleophosmin 1): IC50 0.051 uM
- COQ8B (coenzyme Q8B): Kd 1.1 uM
- JAK1 (Janus kinase 1): Kd 0.33 uM
- IKBKB (inhibitor of nuclear factor kappa B kinase subunit beta): Kd 5.5 uM
- LIMK2 (LIM domain kinase 2): Kd 0.69 uM
- TAOK2 (TAO kinase 2): Kd 0.9 uM
- ZAP70 (zeta chain of T cell receptor associated protein kinase 70): Kd 4.2 uM
- FES (FES proto-oncogene, tyrosine kinase): Kd 0.45 uM
- MERTK (MER proto-oncogene, tyrosine kinase): Kd 0.0036 uM
- JAK2 (Janus kinase 2): Kd 0.29 uM
- LYN (LYN proto-oncogene, Src family tyrosine kinase): Kd 0.94 uM
- TNNI3K (TNNI3 interacting kinase): Kd 0.11 uM
- CSF1R (colony stimulating factor 1 receptor): Kd 0.21 uM
- CASK (calcium/calmodulin dependent serine protein kinase): Kd 0.14 uM
- CAMKK2 (calcium/calmodulin dependent protein kinase kinase 2): Kd 1.5 uM
- ITK (IL2 inducible T cell kinase): Kd 2.0 uM
- CDK7 (cyclin dependent kinase 7): Kd 0.33 uM
- MAP3K13 (mitogen-activated protein kinase kinase kinase 13): Kd 0.23 uM
- SBK3 (SH3 domain binding kinase family member 3): Kd 0.24 uM
- TXK (TXK tyrosine kinase): Kd 0.85 uM
- TAOK1 (TAO kinase 1): Kd 1.2 uM
- TESK1 (testis associated actin remodelling kinase 1): Kd 0.38 uM
- MAP4K1 (mitogen-activated protein kinase kinase kinase kinase 1): Kd 0.039 uM
- SYK (spleen associated tyrosine kinase): Kd 2.5 uM
- YES1 (YES proto-oncogene 1, Src family tyrosine kinase): Potency 0.6884 uM; Kd 0.77 uM
- EPHA3 (EPH receptor A3): Kd 0.7 uM
- PRKD1 (protein kinase D1): Kd 0.99 uM
- EPHA4 (EPH receptor A4): Kd 0.36 uM
- LTK (leukocyte receptor tyrosine kinase): Kd 0.012 uM
- FYN (FYN proto-oncogene, Src family tyrosine kinase): Kd 1.3 uM
- EPHA5 (EPH receptor A5): Kd 1.0 uM
- BTK (Bruton tyrosine kinase): Kd 7.8 uM
- EPHA6 (EPH receptor A6): Kd 0.065 uM
- CDK11B (cyclin dependent kinase 11B): Kd 0.76 uM
- DMPK (DM1 protein kinase): Kd 1.4 uM
- RIOK1 (RIO kinase 1): Kd 6.1 uM
- ACVR1B (activin A receptor type 1B): Kd 0.86 uM
- ALK (ALK receptor tyrosine kinase): Kd 0.0033 uM; IC50 0.00501 uM; IC50 0.02 uM; IC50 0.051 uM
- ULK3 (unc-51 like kinase 3): Kd 6.7 uM
- MAP4K3 (mitogen-activated protein kinase kinase kinase kinase 3): Kd 0.075 uM
- SBK1 (SH3 domain binding kinase 1): Kd 1.3 uM
- CDKL2 (cyclin dependent kinase like 2): Kd 2.1 uM
- INSRR (insulin receptor related receptor): Kd 0.6 uM
- KIT (KIT proto-oncogene, receptor tyrosine kinase): Kd 0.8 uM; Kd 3.7 uM
- TYRO3 (TYRO3 protein tyrosine kinase): Kd 0.8 uM
- ROCK1 (Rho associated coiled-coil containing protein kinase 1): Kd 3.7 uM
- DSTYK (dual serine/threonine and tyrosine protein kinase): Kd 0.45 uM
- EPHB4 (EPH receptor B4): Kd 0.57 uM
- AURKB (aurora kinase B): Kd 0.076 uM
- STK3 (serine/threonine kinase 3): Kd 0.99 uM
- HIPK4 (homeodomain interacting protein kinase 4): Kd 3.6 uM
- MAP2K3 (mitogen-activated protein kinase kinase 3): Kd 3.3 uM
- DYRK2 (dual specificity tyrosine phosphorylation regulated kinase 2): Kd 4.0 uM
- CDK11A (cyclin dependent kinase 11A): Kd 0.42 uM
- TNK2 (tyrosine kinase non receptor 2): Kd 0.76 uM
- MET (MET proto-oncogene, receptor tyrosine kinase): Kd 0.00055 uM; IC50 0.0011 uM; Kd 0.0015 uM; Ki 0.002 uM
- LIMK1 (LIM domain kinase 1): Kd 0.83 uM
- IRAK1 (interleukin 1 receptor associated kinase 1): Kd 0.049 uM
- PIP5K1A (phosphatidylinositol-4-phosphate 5-kinase type 1 alpha): Kd 3.2 uM
- MAP3K3 (mitogen-activated protein kinase kinase kinase 3): Kd 0.11 uM
- FGR (FGR proto-oncogene, Src family tyrosine kinase): Kd 0.67 uM
- AURKA (aurora kinase A): Kd 0.26 uM
- MUSK (muscle associated receptor tyrosine kinase): Kd 0.23 uM
- STK4 (serine/threonine kinase 4): Kd 0.58 uM
- ABL1 (ABL proto-oncogene 1, non-receptor tyrosine kinase): Kd 0.01 uM; Kd 0.012 uM; Kd 0.033 uM; Kd 0.074 uM
- MAP3K15 (mitogen-activated protein kinase kinase kinase 15): Kd 2.8 uM
- PTK2 (protein tyrosine kinase 2): Kd 0.31 uM
- MAP3K2 (mitogen-activated protein kinase kinase kinase 2): Kd 0.072 uM
- TIE1 (tyrosine kinase with immunoglobulin like and EGF like domains 1): Kd 0.11 uM
- INSR (insulin receptor): Kd 0.34 uM; IC50 1.643 uM; IC50 2.887 uM
- EPHA2 (EPH receptor A2): Kd 0.1 uM
- FER (FER tyrosine kinase): Kd 0.27 uM
- FGFR3 (fibroblast growth factor receptor 3): Kd 2.7 uM; Kd 3.5 uM
- NIM1K (NIM1 serine/threonine protein kinase): Kd 4.6 uM
- MAP3K12 (mitogen-activated protein kinase kinase kinase 12): Kd 0.17 uM
- ULK1 (unc-51 like autophagy activating kinase 1): Kd 1.0 uM
- RIPK4 (receptor interacting serine/threonine kinase 4): Kd 2.1 uM
- BMP2K (BMP2 inducible kinase): Kd 0.74 uM
- ANKK1 (ankyrin repeat and kinase domain containing 1): Kd 0.78 uM
- MAP3K7 (mitogen-activated protein kinase kinase kinase 7): Kd 1.8 uM
- FLT1 (fms related receptor tyrosine kinase 1): Kd 2.3 uM
- EIF2AK2 (eukaryotic translation initiation factor 2 alpha kinase 2): Kd 1.1 uM
- AURKC (aurora kinase C): Kd 4.3 uM
- TBK1 (TANK binding kinase 1): Kd 0.69 uM
- ABL2 (ABL proto-oncogene 2, non-receptor tyrosine kinase): Kd 0.46 uM
- NTRK3 (neurotrophic receptor tyrosine kinase 3): Kd 0.082 uM
- SIK2 (salt inducible kinase 2): Kd 0.2 uM
- MST1R (macrophage stimulating 1 receptor): Kd 0.025 uM
- ULK2 (unc-51 like autophagy activating kinase 2): Kd 1.6 uM
- EPHA8 (EPH receptor A8): Kd 0.28 uM
- EGFR (epidermal growth factor receptor): Kd 2.7 uM
- EPHB6 (EPH receptor B6): Kd 0.006 uM
- ACVR1 (activin A receptor type 1): Kd 0.44 uM
- AXL (AXL receptor tyrosine kinase): Kd 0.0078 uM; IC50 0.294 uM
- TGFBR1 (transforming growth factor beta receptor 1): Kd 1.0 uM
- MAPK7 (mitogen-activated protein kinase 7): Kd 0.51 uM
- FLT3 (fms related receptor tyrosine kinase 3): Kd 0.21 uM; Kd 0.5 uM; Kd 0.73 uM; Kd 0.85 uM
- IKBKE (inhibitor of nuclear factor kappa B kinase subunit epsilon): Kd 0.71 uM
- TEK (TEK receptor tyrosine kinase): Kd 0.27 uM
- RET (ret proto-oncogene): Kd 1.3 uM; Kd 2.1 uM
- NEK9 (NIMA related kinase 9): Kd 0.79 uM
- MAP4K5 (mitogen-activated protein kinase kinase kinase kinase 5): Kd 0.079 uM
- MAP4K2 (mitogen-activated protein kinase kinase kinase kinase 2): Kd 0.08 uM
- TNK1 (tyrosine kinase non receptor 1): Kd 0.32 uM
- JAK3 (Janus kinase 3): Kd 0.2 uM
- AAK1 (AP2 associated kinase 1): Kd 2.3 uM
- BMX (BMX non-receptor tyrosine kinase): Kd 3.6 uM
- RIOK3 (RIO kinase 3): Kd 4.0 uM
- RIPK2 (receptor interacting serine/threonine kinase 2): Kd 0.9 uM
- DCLK2 (doublecortin like kinase 2): Kd 0.37 uM
- GRK4 (G protein-coupled receptor kinase 4): Kd 4.2 uM
- DCLK1 (doublecortin like kinase 1): Kd 0.33 uM
- SRPK3 (SRSF protein kinase 3): Kd 8.2 uM
- PRKD3 (protein kinase D3): Kd 0.51 uM
- ROCK2 (Rho associated coiled-coil containing protein kinase 2): Kd 3.3 uM
- STK26 (serine/threonine kinase 26): Kd 2.8 uM
- EPHB1 (EPH receptor B1): Kd 0.12 uM
- NTRK2 (neurotrophic receptor tyrosine kinase 2): Kd 0.037 uM
- SLK (STE20 like kinase): Kd 0.018 uM
- IRAK4 (interleukin 1 receptor associated kinase 4): Kd 3.6 uM
- MAP3K19 (mitogen-activated protein kinase kinase kinase 19): Kd 0.98 uM
- IRAK3 (interleukin 1 receptor associated kinase 3): Kd 0.031 uM
- FRK (fyn related Src family tyrosine kinase): Kd 2.9 uM
- MAP3K1 (mitogen-activated protein kinase kinase kinase 1): Kd 1.1 uM
- NTRK1 (neurotrophic receptor tyrosine kinase 1): Kd 0.095 uM
- DDR1 (discoidin domain receptor tyrosine kinase 1): Kd 0.51 uM
- PRKAA1 (protein kinase AMP-activated catalytic subunit alpha 1): Kd 2.4 uM
- PLK4 (polo like kinase 4): Kd 0.06 uM
- STK35 (serine/threonine kinase 35): Kd 0.61 uM
- RIPK1 (receptor interacting serine/threonine kinase 1): Kd 1.6 uM
- RPS6KB1 (ribosomal protein S6 kinase B1): Kd 0.64 uM
- NUAK2 (NUAK family kinase 2): Kd 0.12 uM
- BLK (BLK proto-oncogene, Src family tyrosine kinase): Kd 0.11 uM
- EPHA1 (EPH receptor A1): Kd 0.14 uM
- NEK7 (NIMA related kinase 7): Kd 5.7 uM
- LCK (LCK proto-oncogene, Src family tyrosine kinase): Kd 0.03 uM; IC50 2.741 uM
- SRC (SRC proto-oncogene, non-receptor tyrosine kinase): Kd 0.56 uM
- ROS1 (ROS proto-oncogene 1, receptor tyrosine kinase): Kd 0.0041 uM
- BMPR1B (bone morphogenetic protein receptor type 1B): Kd 0.23 uM
- TAOK3 (TAO kinase 3): Kd 0.49 uM
- SRPK1 (SRSF protein kinase 1): Kd 1.8 uM
- PTK2B (protein tyrosine kinase 2 beta): Kd 0.19 uM
- TYK2 (tyrosine kinase 2): Kd 0.21 uM; Kd 2.0 uM
